Organism: Homo sapiens
Source: Harmonizome dataset GO Biological Process Annotations 2023
Set type: biological process
Association: gene-biological process associations from curated gene annotations
Measurement: association by literature curation

Genes (58):
- STK39 (serine/threonine kinase 39)
- THPO (thrombopoietin)
- CCL16 (C-C motif chemokine ligand 16)
- CXCL5 (C-X-C motif chemokine ligand 5)
- XCL2 (X-C motif chemokine ligand 2)
- CCR2 (C-C motif chemokine receptor 2)
- CXCL1 (C-X-C motif chemokine ligand 1)
- CCL23 (C-C motif chemokine ligand 23)
- CCL21 (C-C motif chemokine ligand 21)
- CXCL12 (C-X-C motif chemokine ligand 12)
- CCL18 (C-C motif chemokine ligand 18)
- CXCL11 (C-X-C motif chemokine ligand 11)
- CXCL13 (C-X-C motif chemokine ligand 13)
- CCL20 (C-C motif chemokine ligand 20)
- CCL1 (C-C motif chemokine ligand 1)
- CXCL10 (C-X-C motif chemokine ligand 10)
- GPR75 (G protein-coupled receptor 75)
- CIB1 (calcium and integrin binding 1)
- CCL25 (C-C motif chemokine ligand 25)
- CCL26 (C-C motif chemokine ligand 26)
- PPBP (pro-platelet basic protein)
- CCL11 (C-C motif chemokine ligand 11)
- CCL7 (C-C motif chemokine ligand 7)
- FOXC1 (forkhead box C1)
- GPR35 (G protein-coupled receptor 35)
- CCL17 (C-C motif chemokine ligand 17)
- XCL1 (X-C motif chemokine ligand 1)
- CCL14 (C-C motif chemokine ligand 14)
- CCL15 (C-C motif chemokine ligand 15)
- CCL22 (C-C motif chemokine ligand 22)
- TFF2 (trefoil factor 2)
- CXCL6 (C-X-C motif chemokine ligand 6)
- CCL5 (C-C motif chemokine ligand 5)
- MPL (MPL proto-oncogene, thrombopoietin receptor)
- CXCL9 (C-X-C motif chemokine ligand 9)
- CXCL8 (C-X-C motif chemokine ligand 8)
- PF4 (platelet factor 4)
- CCL24 (C-C motif chemokine ligand 24)
- CCL2 (C-C motif chemokine ligand 2)
- CCL13 (C-C motif chemokine ligand 13)
- WNK1 (WNK lysine deficient protein kinase 1)
- CCL8 (C-C motif chemokine ligand 8)
- PF4V1 (platelet factor 4 variant 1)
- RBM15 (RNA binding motif protein 15)
- CCR1 (C-C motif chemokine receptor 1)
- PTK2B (protein tyrosine kinase 2 beta)
- CXCL3 (C-X-C motif chemokine ligand 3)
- CX3CL1 (C-X3-C motif chemokine ligand 1)
- CCL19 (C-C motif chemokine ligand 19)
- CCL3 (C-C motif chemokine ligand 3)
- CCL4L1 (C-C motif chemokine ligand 4 like 1)
- CXCL2 (C-X-C motif chemokine ligand 2)
- ACKR3 (atypical chemokine receptor 3)
- OXSR1 (oxidative stress responsive kinase 1)
- CCL4 (C-C motif chemokine ligand 4)
- CCL3L1 (C-C motif chemokine ligand 3 like 1)
- SH2B3 (SH2B adaptor protein 3)
- LYN (LYN proto-oncogene, Src family tyrosine kinase)

Set: chemokine-mediated signaling pathway
A series of molecular signals initiated by the binding of a chemokine to a receptor on the surface of a cell, and ending with regulation of a downstream cellular process, e.g. transcription. (Gene Ontology, GO_0070098)
Link: http://amigo.geneontology.org/amigo/term/GO_0070098
